Disease: Stromme syndrome
Species: Danio rerio
Database: Alliance of Genome Resources disease annotations
Description: A primary ciliary dyskinesia that is characterized by autosomal recessive inheritance and ciliopathy with some type of intestinal atresia, variable ocular abnormalities, microcephaly, and has material basis in compound heterozygous mutation in the CENPF gene on chromosome 1q41.
Identifier: DOID:0110595
Synonyms: apple peel syndrome with microcephaly and ocular anomalies; CENPF-RELATED CONDITION; CENPF-RELATED DISORDERS; CILD31; jejunal atresia with microcephaly and ocular anomalies; lethal fetal brain malformation-duodenal atresia-bilateral renal hypoplasia syndrome
Parent terms: is a intestinal atresia; is a microcephaly; is a syndrome; is a Eye Abnormalities; is a primary ciliary dyskinesia
Evidence codes: IEA electronic annotation

Associated genes (2):
- cenpf (centromere protein F): implicated via orthology, IEA based on CENPF (Hsa), Cenpf (Mmu)
- si:dkeyp-115e12.6 (si:dkeyp-115e12.6): implicated via orthology, IEA based on CENPF (Hsa), Cenpf (Mmu)
